Organism: Xenopus laevis
Source: Gene Ontology annotations
Aspect: biological process
Evidence codes: IEA electronic annotation

Genes annotated directly (1):
- abl1.S (ABL proto-oncogene 1, non-receptor tyrosine kinase S homeolog): acts upstream of or within, IEA

Further genes annotated to more specific terms (4):
klhl6.L, klhl6.S, ripk2.L, ripk2.S

GO term: immune response-activating cell surface receptor signaling pathway
The series of molecular signals initiated by an extracellular ligand binding to a receptor on the surface of a cell, leading to the activation or perpetuation of an immune response.
Identifier: GO:0002429
Synonyms: activation of immune response by cell surface receptor signaling pathway; immune response-activating cell surface receptor signalling pathway
Parent terms: is a immune response-activating signaling pathway; is a immune response-regulating cell surface receptor signaling pathway
Child terms with annotated genes: innate immune response activating cell surface receptor signaling pathway (2); antigen receptor-mediated signaling pathway (2)
